Organism: Mus musculus
Source: Mouse Genome Informatics, Mammalian Phenotype annotations of single-gene genotypes

Genes whose perturbation gives this phenotype (5):
- Zbp1 (Z-DNA binding protein 1): Zbp1<tm1.1Jreh>/Zbp1<tm1.1Jreh> PMID:28716805
- Fdxr (ferredoxin reductase): Fdxr<tm1Xch>/Fdxr<+> PMID:28747430
- Naip5 (NLR family, apoptosis inhibitory protein 5): Naip5<tm1Vnce>/Naip5<tm1Vnce> PMID:18724372
- Mlkl (mixed lineage kinase domain-like): Mlkl<m1Btlr>/Mlkl<m1Btlr>; Mlkl<m1Btlr>/Mlkl<+>; Mlkl<m2Btlr>/Mlkl<m2Btlr>; 3 more
- Lepr (leptin receptor): Lepr<m7Btlr>/Lepr<m7Btlr>

Further genes annotated to more specific terms (213):
Acp1, Ager, Agtr2, Aifm1, Aim2, Aldh1a3, Apaf1, Aqp8, Bach1, Bag6, Bax, Bbc3, Bcl2l11, Bid, Birc3, Bmf, Bnip3, Bub1, Camk2d, Camk2g, Casp12, Casp3, Casp4, Casp6, Casp7,
Casp8, Casp9, Ccdc80, Ccdc86, Ccl2, Ccn1, Cd247, Cd274, Cd44, Cdip1, Cdk6, Cdx2, Chd7, Cnbp, Ctsb, Cxcr4, Cyp11a1, Dap3, Dapk1, Dcc, Ddit3, Ddit4, Def6, Dennd1a, Dffa,
Dnase1, Dnm1l, Dpp3, Dtx1, Dusp4, E2f1, Eef1e1, Eef2k, Egln3, Entpd8, Ero1a, Ets1, Fadd, Faf1, Fah, Fas, Fasl, Fcgr2b, Fgf8, Fgl2, Fmc1, Fos, Foxo3, Gpr37, Grin1,
Grm2, Gt(ROSA)26Sor, Gzmb, H2bc21, Havcr2, Hif1a, Hipk2, Hrk, Ifnar1, Ifng, Inpp5d, Itgam, Jun, Klf13, Lcn2, Lgals2, Lrp5, Ltf, Lum, Ly96, Maged1, Maob, Map2k3, Map2k6, Map3k12,
Map3k6, Mapk10, Mapk8, Mapk8ip1, Mapk9, Mapkapk2, Mapt, Mcpt1, Mdm2, Mdm4, Mefv, Mff, Mgst2, Mir326, Mirc14, Mlf1, Mmp9, Moap1, Ms4a7, Mtor, Mutyh, Myh10, Ncoa3, Ndrg2, Ngfr,
Nlrp9b, Noa1, Nos1, Nox4, Nr3c1, Nr4a1, Ntf5, Ociad1, Otud7b, Pacs2, Panx1, Parp1, Pdgfrb, Perp, Phex, Pi4ka, Pkn1, Pla2g4a, Plat, Plg, Ppp1r9b, Prf1, Prkce, Prkcq, Prkdc,
Prtn3, Ptgs2, Ptpn11, Ptpn22, Ptpn6, Rapgef3, Rarres1, Rasa3, Rasd1, Rassf5, Rb1, Rel, Ret, Rhoh, Rnasel, S1pr2, Sarm1, Serpina3k, Serpinb9, Sh3glb1, Sh3yl1, Sim1, Slc6a3, Smad3, Snca,
Sncg, Sost, Sostdc1, Spp1, Sppl2a, Srr, Stat1, Steap3, Stim2, Stk38, Surf1, Taf4, Tcra-J, Tgfb3, Tgfbi, Thbs1, Thbs2, Ticam1, Tlr2, Tlr4, Tlr7, Tmem109, Tmem175, Tnf, Tnfrsf1a,
Tnfrsf1b, Tnfrsf25, Trex2, Trim27, Trim29, Trp53, Trp63, Trpc5, Ube2k, Ucp2, Unc5a, Wdr83, Zfp110

Phenotype: decreased cell death
decreased occurrence of the cessation of function at the cellular level
Identifier: MP:0012555
Synonyms: increased cell viability; reduced cell death
Parent terms: is a abnormal cell death
Child terms with annotated genes: decreased apoptosis (214)
